THERAPEUTIC ANDROSTANOLONE
Homo sapiens, Harmonizome dataset DGIdb Drug Targets 2026

Link: https://dgidb.org/results?searchType=drug&searchTerms=THERAPEUTIC ANDROSTANOLONE
Set type: drug
Association: protein-drug associations by data aggregation and curation
Measurement: association by data aggregation

Genes (19):
- PEBP1 (phosphatidylethanolamine binding protein 1)
- ELAVL1 (ELAV like RNA binding protein 1)
- IGFBP5 (insulin like growth factor binding protein 5)
- PRLR (prolactin receptor)
- ME3 (malic enzyme 3)
- CAST (calpastatin)
- VIP (vasoactive intestinal peptide)
- DKK1 (dickkopf Wnt signaling pathway inhibitor 1)
- AQP9 (aquaporin 9)
- MYOD1 (myogenic differentiation 1)
- BGLAP (bone gamma-carboxyglutamate protein)
- CCN2 (cellular communication network factor 2)
- AGTR1 (angiotensin II receptor type 1)
- MAPK3 (mitogen-activated protein kinase 3)
- BAX (BCL2 associated X, apoptosis regulator)
- NOS1 (nitric oxide synthase 1)
- NTRK1 (neurotrophic receptor tyrosine kinase 1)
- CDK2 (cyclin dependent kinase 2)
- VDR (vitamin D receptor)
